shortened telomeres during vegetative growth
Schizosaccharomyces pombe, PomBase single-locus phenotype annotations

A physical cellular phenotype observed in the vegetative growth phase of the life cycle in which cells form telomeres that are shorter than normal.

Identifier: FYPO:0002239
Synonyms: decreased telomere length during vegetative growth; reduced telomere length during vegetative growth; short telomeres during vegetative growth
Parent terms: is a abnormal telomere length during vegetative growth
Child terms with annotated genes: stable shortened telomeres during vegetative growth (6); progressively shortening telomeres during vegetative growth (9)

Genes whose perturbation gives this phenotype (48):
- rqh1 (RecQ type DNA helicase Rqh1): rqh1delta (deletion, gel electrophoresis) PMID:10373582
- rad50 (DNA repair protein Rad50): rad50delta (deletion, gel electrophoresis) PMID:11726502; rad50delta (deletion, gel electrophoresis) PMID:12944481; rad50delta (deletion, gel electrophoresis) PMID:15485922
- exo1 (exonuclease I Exo1): exo1delta (deletion, gel electrophoresis) PMID:15485922
- rad3 (ATR checkpoint kinase Rad3): rad3delta (deletion, gel electrophoresis) PMID:26990647; rad3delta (deletion, gel electrophoresis) PMID:20140190; rad3delta (deletion, gel electrophoresis) PMID:19546237; 8 more
- rtt109 (histone lysine acetyltransferase Rtt109): rtt109delta (deletion, gel electrophoresis) PMID:20625380
- pfh1 (DNA repair and recombination protein): pfh1delta (deletion, gel electrophoresis) PMID:12058079
- pof8 (LARP7 family RNA-binding protein Pof8/Lar7): pof8delta (deletion, gel electrophoresis) PMID:20625380
- rad26 (ATR checkpoint kinase regulatory subunit Rad26): rad26delta (deletion, gel electrophoresis) PMID:9487130; rad26delta (deletion, gel electrophoresis) PMID:26990647; rad26delta (deletion, gel electrophoresis) PMID:20140190; 1 more
- tel1 (ATM checkpoint kinase): tel1delta (deletion, gel electrophoresis) PMID:9771717
- ecm29 (proteasome assembly chaperone Ecm29): ecm29delta (deletion, gel electrophoresis) PMID:20625380
- rad9 (checkpoint clamp complex protein Rad9): rad9delta (deletion, gel electrophoresis) PMID:12196391
- mre11 (Mre11 nuclease): mre11delta (deletion, gel electrophoresis) PMID:12944481; mre11delta (deletion, gel electrophoresis) PMID:11226171; mre11delta (deletion, gel electrophoresis) PMID:10373582
- pot1 (shelterin complex subunit Pot1): pot1delta (deletion, gel electrophoresis) PMID:11349150
- ter1 (ncRNA): ter1-8 (nucleotide_mutation, Not assayed or wild type, gel electrophoresis) PMID:18157152; ter1-5 (nucleotide_mutation, Not assayed or wild type, gel electrophoresis) PMID:18157152; ter1-4 (nucleotide_mutation, Not assayed or wild type, gel electrophoresis) PMID:18157152; 5 more
- hip1 (histone chaperone Hip1): hip1delta (deletion, gel electrophoresis) PMID:19620282
- rad2 (FEN-1 endonuclease Rad2): rad2delta (deletion, gel electrophoresis) PMID:12697806
- mug68 (protein mug68): mug68delta (deletion, gel electrophoresis) PMID:20625380
- est1 (telomerase regulator Est1): est1delta (deletion, gel electrophoresis) PMID:20625380; est1delta (deletion, gel electrophoresis) PMID:26990647
- rad17 (RFC-like checkpoint protein Rad17): rad17delta (deletion, gel electrophoresis) PMID:19546237; rad17delta (deletion, gel electrophoresis) PMID:12196391; rad17-GK3 (unknown, Not assayed or wild type, gel electrophoresis) PMID:9487130
- top1 (DNA topoisomerase I): top1delta (deletion, gel electrophoresis) PMID:20625380
- cdc20 (DNA polymerase epsilon catalytic subunit Cdc20): cdc20-M10 (unknown, Not assayed or wild type, gel electrophoresis) PMID:12697806
- hus1 (checkpoint clamp complex protein Hus1): hus1delta (deletion, gel electrophoresis) PMID:12196391
- pku70 (Ku domain protein Pku70): pku70delta (deletion, gel electrophoresis) PMID:24925530; pku70delta (deletion, gel electrophoresis) PMID:17671430; pku70delta (deletion, gel electrophoresis) PMID:11226171; 1 more
- ccq1 (shelterin complex HEAT repeat subunit Ccq1): ccq1(80-735)nls (fusion_or_chimera, Not assayed or wild type, gel electrophoresis) PMID:29216371; ccq1-T93A (amino_acid_mutation, Not assayed or wild type, gel electrophoresis) PMID:25131669; ccq1(100-735)nls (fusion_or_chimera, Not assayed or wild type, gel electrophoresis) PMID:29216371; 3 more
- ssb1 (DNA replication factor A subunit Ssb1): rad11-D223Y (amino_acid_mutation, Not assayed or wild type, gel electrophoresis) PMID:14654689; rad11-D223Y (amino_acid_mutation, Not assayed or wild type, gel electrophoresis) PMID:29774234; rad11-D223Y (amino_acid_mutation, Not assayed or wild type, gel electrophoresis) PMID:17429064
- SPOM_SPAC1399.02 (transporter): SPAC1399.02delta (deletion, gel electrophoresis) PMID:20625380
- pku80 (Ku domain protein Pku80): pku80delta (deletion, gel electrophoresis) PMID:20625380; pku80delta (deletion, gel electrophoresis) PMID:17671430
- mlo3 (RNA-binding protein Mlo3): mlo3delta (deletion, gel electrophoresis) PMID:20625380
- rps1702 (40S ribosomal protein eS17): rps1702delta (deletion, gel electrophoresis) PMID:20625380
- nbs1 (Mre11 complex BRCT domain subunit Nbs1): nbs1delta (deletion, gel electrophoresis) PMID:12944481
- rad51 (RecA family recombinase RAD51): rad51delta (deletion, gel electrophoresis) PMID:10373582
- abc4 (vacuolar phytochelatin and glutathione S-conjugate ABC family transmembrane transporter Abc4): abc4delta (deletion, gel electrophoresis) PMID:20625380
- bmc1 (Bin3 family regulator): bmc1delta (deletion, Other) PMID:35277511
- ctr1 (protein ctr1): ctr1delta (deletion, gel electrophoresis) PMID:24210919
- crb2 (DNA repair protein): crb2delta (deletion, gel electrophoresis) PMID:10373582
- rps1701 (40S ribosomal protein eS17): rps1701delta (deletion, gel electrophoresis) PMID:20625380
- rad1 (checkpoint clamp complex protein Rad1): rad1-S3 (unknown, Not assayed or wild type, gel electrophoresis) PMID:9487130; rad1delta (deletion, gel electrophoresis) PMID:9487130; rad1delta (deletion, gel electrophoresis) PMID:12196391; 1 more
- mtl1 (exosome RNA helicase subunit Mtl1): mtl1-1 (amino_acid_mutation, Not assayed or wild type, gel electrophoresis) PMID:24210919
- swi3 (replication fork protection complex subunit Swi3): swi3delta (deletion, gel electrophoresis) PMID:26990647
- mpn1 (3'-5'-RNA exonuclease Mpn1): mpn1delta (deletion, gel electrophoresis) PMID:25398909; mpn1delta (deletion, gel electrophoresis) PMID:23022480
- swi1 (replication fork protection complex subunit Swi1): swi1delta (deletion, gel electrophoresis) PMID:26990647
- ppk6 (serine/threonine protein kinase Ppk6): ppk6delta (deletion, gel electrophoresis) PMID:20625380
- tpz1 (telomere-protecting protein): tpz1-EKRI74A4 (amino_acid_mutation, Not assayed or wild type, gel electrophoresis) PMID:25131669; tpz1-T78A (amino_acid_mutation, Not assayed or wild type, gel electrophoresis) PMID:25131669; tpz1-TS78AA (amino_acid_mutation, Not assayed or wild type, gel electrophoresis) PMID:25131669; 4 more
- trt1 (telomerase reverse transcriptase Trt1): trt1delta::his3+ (disruption, Null, gel electrophoresis) PMID:9252327; trt1delta (deletion, gel electrophoresis) PMID:20625380; trt1delta (deletion, gel electrophoresis) PMID:26990647; 2 more
- tel2 (TTT co-chaperone complex LRR repeat subunit Tel2): tel2-C307Y (amino_acid_mutation, Not assayed or wild type, gel electrophoresis) PMID:31332096
- pof3 (F-box protein Pof3): pof3delta (deletion, gel electrophoresis) PMID:25398909
- slm9 (histone H3.3-H4 chaperone, HIR complex WD repeat subunit Hip2): slm9delta (deletion, gel electrophoresis) PMID:19620282
- hrk1 (haspin-like kinase Hrk1): hrk1delta (deletion, gel electrophoresis) PMID:20625380

Further genes annotated to more specific terms (1):
- dna2 (DNA replication endonuclease-helicase Dna2)
